NCOA1 (nuclear receptor coactivator 1)
Homo sapiens, ChEA3 tissue library, colon

Content: genes co-expressed with the factor in samples of this tissue

Co-expressed genes (300):
KAT2B, UBR2, ITSN2, PTPRJ, SMARCA2, HECA, BICRAL, HIPK1, PLXDC2, SETD2, GNAQ, SOS2, SOS1, AGO4, DOCK11, KLF12, ANKRD13A, TAPT1, MAP3K2, CREBBP, EP300, NIPBL, DDX17, PIK3CA, HIVEP2,
EEIG2, MARF1, NOTCH2, PPM1A, PICALM, PELI2, NCOA2, PPM1B, EFCAB14, FAM8A1, KIF13A, IGF1R, MARCHF8, HERC1, INPP4A, PRKCA, CNOT6L, STK17B, KMT2E, ZNF652, ANKRD12, BOD1L1, PAFAH1B1, FNBP1, KMT2C,
PPP1R21, STXBP5, N4BP1, DYRK1A, ARHGEF11, ATXN7, PLXNC1, AC013264.1, PLCL2, HIPK3, FBXO11, EIF4E3, ANTXR2, WDR26, NCOA4, STAT5B, ATG2B, DCAF5, SAMHD1, FAM193A, HEATR5B, GOLGA1, GAB1, SCAF11, UTRN,
PPP3CB, RNF213, KIAA0232, OSBPL11, NCOA3, TLN1, ETV6, RPS6KA3, ABCA1, SESN3, ATF7IP, TAB2, LATS1, ITGA4, CTDSP2, PCGF5, ATOSA, ARHGEF6, RESF1, NR3C1, JAK1, IL6R, UBE3B, BRD10, DPYD,
AKAP13, APAF1, MAP3K5, PHKB, RC3H1, SP1, TGFBR1, CHD9, GOLGA8N, STAT3, ADD1, GAB2, IFNAR1, KLF3, HECTD4, ERAP1, FOXN3, DOCK8, TEP1, ARFGEF1, CASD1, SATB1, ASH1L, VPS13D, ITPR1,
SAP30L, ZNF592, WAC, ITM2B, EIF4EBP2, STIM1, WDFY3, ARNT, PAG1, MTMR10, MACF1, MAP3K1, PUM2, TXNIP, WNK1, IL13RA1, PPTC7, SSH2, ZEB2, KDM6A, PPP1CB, SMAD4, DENND4A, XRN1, FOXO3,
BMP2K, BRWD3, MBP, PRDM2, STRN, ZC3H7A, SH3PXD2A, FYCO1, NSD3, PARP14, ZNF318, SETBP1, GSAP, FBXL5, LPP, PURA, SIPA1L2, VAMP4, MBNL1, PSEN1, LYST, GPRIN3, SYNJ1, TLE4, CREBL2,
PHF2, FOXO1, TLK1, DMXL1, SIPA1L1, DNAJC13, CEP350, RASA2, KAT6B, FNDC3A, RNF19A, TBC1D1, SETX, HIVEP1, CRTC3, TGOLN2, CELF2, DOCK2, ZNF33A, FNIP2, RORA, EPB41L3, NBR1, DMXL2, TASOR,
DICER1, DAPK1, SMCHD1, JMJD1C, ZNF516, SON, SLC8A1, MXD1, GAS7, BRAF, MYO9B, VPS13C, GVINP1, RSF1, SFMBT2, EPS15, RAPGEF1, FMR1, ABL1, RAPGEF2, KLF13, FAM13B, ERBIN, RERE, ZNF106,
CH17-472G23.4, NCKAP1L, EPC2, CPQ, EDEM1, RBL2, NBPF10, AKAP9, SUSD6, USF3, WASHC2C, EZH1, CYBRD1, MEGF9, FGL2, SNX18, HBP1, KAT6A, KDM2A, CBLB, FCHO2, TMEM131, WWP1, FCHSD2, FOSL2,
PRKCB, LRP1, MOB1A, TRAPPC10, ADGRL3, KMT2A, WBP1L, ZBTB44, NBPF14, PNRC1, WDTC1, C2CD5, NIBAN1, SERINC1, SEC24A, ZBTB38, ACAP2, KLF9, BTN3A3, TBC1D9, DENND3, XYLT1, CRYBG3, BTN3A1, ZCCHC2,
UTP14C, TET3, MPHOSPH8, NCOR1, NBPF19, ZBTB18, RALGAPB, PAK2, ZNF75D, DNAJC3, SH3BGRL, IKZF1, RIGI, NRIP1, PIK3CG, TNKS2, SLC12A6, IGIP, RAB22A, ARID4A, FAM120A, LNPEP, IPO8, ATP6V1B2, CDKN1B
